Organism: Homo sapiens
Source: Harmonizome dataset NURSA Protein Complexes
Set type: protein complex
Association: protein-protein complex associations by identification of protein in complex recovered using IP-MS
Measurement: protein complex by immuno-precipitation followed by mass spectrometry

Genes (53):
- ACTB (actin beta)
- AHNAK (AHNAK nucleoprotein)
- ALYREF (Aly/REF export factor)
- C4B (complement C4B (Chido/Rodgers blood group))
- CAMK2D (calcium/calmodulin dependent protein kinase II delta)
- CLTC (clathrin heavy chain)
- CORO1C (coronin 1C)
- CTSD (cathepsin D)
- DCD (dermcidin)
- DCXR (dicarbonyl and L-xylulose reductase)
- DDB1 (damage specific DNA binding protein 1)
- DDX17 (DEAD-box helicase 17)
- DDX5 (DEAD-box helicase 5)
- DHX9 (DExH-box helicase 9)
- EEF1A1 (eukaryotic translation elongation factor 1 alpha 1)
- EEF1G (eukaryotic translation elongation factor 1 gamma)
- EIF4A2 (eukaryotic translation initiation factor 4A2)
- ELOB (elongin B)
- FLNA (filamin A)
- FLNB (filamin B)
- FUS (FUS DNA/RNA binding protein)
- GAR1 (GAR1 ribonucleoprotein)
- GTF2I (general transcription factor IIi)
- HNRNPK (heterogeneous nuclear ribonucleoprotein K)
- HNRNPM (heterogeneous nuclear ribonucleoprotein M)
- HNRNPU (heterogeneous nuclear ribonucleoprotein U)
- HSP90AA1 (heat shock protein 90 alpha family class A member 1)
- HSPA1A (heat shock protein family A (Hsp70) member 1A)
- HSPA8 (heat shock protein family A (Hsp70) member 8)
- HSPB1 (heat shock protein family B (small) member 1)
- LMNA (lamin A/C)
- NOLC1 (nucleolar and coiled-body phosphoprotein 1)
- PCBP1 (poly(rC) binding protein 1)
- POLR1E (RNA polymerase I subunit E)
- PRDX1 (peroxiredoxin 1)
- PRPF8 (pre-mRNA processing factor 8)
- RBM15 (RNA binding motif protein 15)
- RFX1 (regulatory factor X1)
- RFX2 (regulatory factor X2)
- SMARCC2 (SWI/SNF related BAF chromatin remodeling complex subunit C2)
- SNRPB (small nuclear ribonucleoprotein polypeptides B and B1)
- SYNCRIP (synaptotagmin binding cytoplasmic RNA interacting protein)
- TCOF1 (treacle ribosome biogenesis factor 1)
- TOP2A (DNA topoisomerase II alpha)
- TOP2B (DNA topoisomerase II beta)
- TRIM21 (tripartite motif containing 21)
- TUBA1B (tubulin alpha 1b)
- TUBB (tubulin beta class I)
- TUBB4B (tubulin beta 4B class IVb)
- UBQLN4 (ubiquilin 4)
- XRCC5 (X-ray repair cross complementing 5)
- ZNF213 (zinc finger protein 213)
- ZYX (zyxin)

Gene list: SC-48809 (RFX1)
